Compounds and their targets, Probes & Drugs
Organism: Homo sapiens

PD133332: HRH3 (cellular pActivity 6.86); HRH4 (cellular pActivity 6.46)
PD089496: HRH3 (cellular pActivity 6.88)
PD179661: HRH3 (cellular pActivity 6.89)
PD133331: HRH3 (cellular pActivity 6.9); HRH4 (cellular pActivity 8.54)
PD241671: HRH3 (cellular pActivity 7.04); HRH4 (cellular pActivity 8.1)
PD178862: HRH3 (cellular pActivity 7.09)
PD182661: HRH3 (cellular pActivity 7.2)
PD178864: HRH3 (cellular pActivity 7.21)
PD241459: HRH3 (cellular pActivity 7.22); HRH4 (cellular pActivity 7.67)
PD242012: HRH3 (cellular pActivity 7.24)
PD181996: HRH3 (cellular pActivity 7.33)
PD178868: HRH3 (cellular pActivity 7.37)
PD241443: HRH3 (cellular pActivity 7.39)
PD242102: HRH3 (cellular pActivity 7.39)
PD089512: HRH3 (cellular pActivity 7.4)
PD241756: HRH3 (cellular pActivity 7.4)
PD241770: HRH3 (cellular pActivity 7.4)
PD242003: HRH3 (cellular pActivity 7.4)
PD241748: HRH3 (cellular pActivity 7.44)
PD241581: HRH3 (cellular pActivity 7.45)
PD089498: HRH3 (cellular pActivity 7.46)
PD181534: HRH3 (cellular pActivity 7.46)
PD241684: HRH3 (cellular pActivity 7.47)
PD241286: HRH3 (cellular pActivity 7.5)
PD241785: HRH3 (cellular pActivity 7.51)
PD178819: HRH3 (cellular pActivity 7.52)
PD241268: HRH3 (cellular pActivity 7.55)
PD241692: HRH3 (cellular pActivity 7.62)
PD242033: HRH3 (cellular pActivity 7.64)
PD241419: HRH3 (cellular pActivity 7.66)
PD242203: HRH3 (cellular pActivity 7.68)
ST-1093: HRH3 (cellular pActivity 7.7)
PD178869: HRH3 (cellular pActivity 7.76)
PD241907: HRH3 (cellular pActivity 7.77)
PD241140: HRH3 (cellular pActivity 7.79)
PD089500: HRH3 (cellular pActivity 7.8)
PD242296: HRH3 (cellular pActivity 7.83)
PD242783: HRH3 (cellular pActivity 7.88)
PD241735: HRH3 (cellular pActivity 7.92)
PD241325: HRH3 (cellular pActivity 8.05)
